Disease: Child Development Disorders, Specific
Species: Homo sapiens
Database: DisGeNET, all sources
UMLS: C0085997
Class: Mental or Behavioral Dysfunction

Score 0.3 or more (29):
KIF1A, CBL, CHD4, CHRNA4, DRD2, KCNQ2, LRP2, MECP2, NTRK2, PMP22, MAPK3, PTEN, SLC2A1, SLC6A8, TBCD, SLC4A4, SLC33A1, STAMBP, MSL3, PNKP, NANS, ARFGAP1, AS3MT, KCNT1, WDFY4,
CAMKMT, DOCK8, SHANK3, CNTN4

Score below 0.1, mostly text-mined (1):
- PDC (phosducin)
